Organism: Homo sapiens
Source: DisGeNET, all sources
Class: Sign or Symptom

Score 0.1 to 0.3 (1):
OPRM1

Score below 0.1, mostly text-mined (7):
BID, CFTR, CLCN2, ETFA, MUC1, OTC, LGALS14

Disease: Opioid-Induced Constipation
UMLS: C3160897
